# ZNF397 (zinc finger protein 397)

Organism: Homo sapiens
Source: ChEA3 tissue library, urinary
Content: genes co-expressed with the factor in samples of this tissue

Co-expressed genes (300):
GTF2IRD2, ZNF431, USP8, MPV17L, FAM227A, ZNF26, AGO3, ZNF891, ZNF557, C3orf62, PCBD2, ZBTB8B, MAPKAPK5, SCAI, RBM28, ZNF814, CEP43, TRMT10B, HINFP, TAF8, ZBTB8A, HEMK1, SCAND2P, ZNF793, NRDE2,
NCBP3, ZNF8, ZBTB25, TRAPPC2, GOSR1, LINC02210, ZNF506, MED28, ZNF70, LRIG2, XPNPEP3, ZNF587, TAS2R4, CNKSR3, TCEANC2, ZNF789, ZNF674, TMEM67, POLR2J3, CHST12, RILPL1, OPRD1, RPS6KA5, MRNIP, SLC60A2,
GABPB2, THAP6, PAAF1, DZANK1, ZNF713, DRC8, N4BP2L2, VPS53, ARL17B, ZNF445, MTO1, BCAS4, FBXL20, TRIM52, AP4S1, RSPH3, ZNF714, PRAM1, TLCD2, ZNF829, RPAIN, ZNF844, GPALPP1, MTPAP, PCSK7,
ZNF382, RAD51D, RPP14, ZNF383, LRCH3, DNAL1, NSRP1, SLC35E3, TSPAN31, FAM221A, NEK5, ZNF766, MDM4, ZNF7, MED17, FBXO48, METTL21A, ARIH1, GK5, WDR73, RP11-1016B18.1, TMEM68, TOR1AIP2, A1BG, ORC4,
RABL2B, SPRYD4, AC016712.1, CA6, ADGRD2, TYW5, ESCO1, CA5A, CENATAC, MORN3, LYRM7, YIPF4, TVP23C, GMEB1, TRIM72, YWHAQP5, C5AR2, ASB18, HERC4, CSF2RA, SAR1B, FCAR, CTD-2026D20.3, TSLIG3C, ZNF549,
DNAJC24, MPLKIP, GATAD1, TCEANC, C17orf75, SMYD4, ZNF568, UQCRHL, RP11-229P13.2, GRM6, TMEM266, CERS5, PRR27, ATP6V0A2, ABI2, AP006285.1, AP006285.2, RP11-270M14.1, AACS, SPATA31C1, PLA2G2C, CTD-2521M24.4, STKLD1, PTGES3L, RNF115,
SMAD2, RP11-648O15.1, RP11-286N22.8, COX18, CRLF3, SAG, EXOSC6, GPR82, EFCAB11, CYP1A2, METTL16, TMEM192, BTBD18, PSPN, TFDP2, P2RX5-TAX1BP3, TM2D1, SLC25A16, NOL9, TRIM73, RP3-499B10.3, CEACAM8, HAMP, AMD1P4, METTL2B,
CTD-2245F17.3, C2orf81, ST3GAL2, RBM23, ZCCHC8, AC111200.2, CBFA2T2, CCDC38, SSTR2, ZNF835, ZNF726, HNRNPA1P54, WDR31, SPP2, DRAXIN, MTND4P30, DAPK2, SRSF4, SPN, CRX, ZNF548, ZNF620, KIN, ELMOD3, PSMG4,
FRRS1L, RP11-644F5.10, C9orf85, NSUN5P1, INPP5B, IRGQ, ARL11, EP400P1, IL12RB1, EIF3EP2, ZNF599, AP1M1, IZUMO1, DNAAF1, CABP4, SMG1P7, KLHL33, GATD1, GFOD2, PMCHL1, FAM177A1, MLANA, GFI1B, DNAJC5B, RP11-483G21.3,
ING5, PLCXD1, ZNF677, CATSPER2, SLC13A5, NKAP, ARPIN, STMND1, RSPH10B2, RP11-111M22.2, ZC3H14, RPS6P20, ABHD18, SPIRE2, ZNF774, TSPAN10, RPL21P135, TAS2R3, AC092933.4, MYCBPAP, ZNF264, C1orf167, POM121L7P, DHODH, AL360294.1,
LY6G5B, DUSP28, NANOG, ZNF675, ORAI2, KCNJ14, CTRC, TTYH1, RP11-333E13.4, TRPC5, ORC6, RP11-44F14.1, LRRD1, BEND2, AC105339.1, UBXN2A, BMPR1A, IZUMO2, LAT2, MPIG6B, ETF1P2, SLC35A3, ZNF268, ZNF570, ZNF765,
ZNF169, IDO2, OPA3, RP5-859M6.1, RNFT2, AC010287.1, RP11-226E21.4, FUT2, UBAP1L, LRRC36, ZNF273, RBM22P2, AGBL2, HIF1AN, ZNF546, IL40, KAT7, NKTR, HMGB1P8, KCNK6, DPH6, PIGL, VENTXP4, CLK3, ZNF556
